Organism: Candida albicans SC5314
Source: Gene Ontology annotations
Aspect: cellular component
Evidence codes: IBA biological aspect of ancestor

Genes annotated directly (1):
- STE2 (alpha-factor pheromone receptor): part of, IBA

GO term: G protein-coupled receptor homodimeric complex
A protein complex that contains two G protein-coupled receptors (GPCRs) of the same subtype. Formation of a GPCR homodimer may be important for the transport of newly formed receptors to the cell surface, and the function of the receptor.
Identifier: GO:0038038
Synonyms: G-protein coupled receptor homodimer; G-protein coupled receptor homodimeric complex; GPCR homodimer
Parent terms: is a G protein-coupled receptor dimeric complex
